# intestinal cholesterol absorption

Organism: Gallus gallus
Source: Gene Ontology annotations
Aspect: biological process
Evidence codes: IBA biological aspect of ancestor; IEA electronic annotation; IMP mutant phenotype

Uptake of cholesterol into the blood by absorption from the small intestine.

Genes annotated directly (3):
- NPC1 (NPC intracellular cholesterol transporter 1): involved in, IBA
- OVOA (ovomucin subunit alpha): involved in, IMP PMID:11942477; IEA
- OVOB (ovomucin subunit beta): involved in, IMP PMID:11942477; IEA

Genes annotated directly: involved in, IEA (5):
A0A8V0ZRJ7 CD36 LIMA1 A0A8V1A3Y0 CEL

Identifier: GO:0030299
Parent terms: is a intestinal lipid absorption; part of lipid digestion
